Organism: Homo sapiens
Source: DisGeNET, all sources
Class: Laboratory or Test Result

Score 0.1 to 0.3 (12):
- HFE (homeostatic iron regulator)
- SLC17A1 (solute carrier family 17 member 1)
- TF (transferrin)
- TFR2 (transferrin receptor 2)
- TYR (tyrosinase)
- RAB6B (RAB6B, member RAS oncogene family)
- CDV3 (CDV3 homolog)
- ABCG5 (ATP binding cassette subfamily G member 5)
- TMPRSS6 (transmembrane serine protease 6)
- LINC01609 (long independently transcribed non-coding RNA 1609)
- LINC01710 (long independently transcribed non-coding RNA 1710)
- LINC02548 (long independently transcribed non-coding RNA 2548)

Disease: Iron level result
UMLS: C0428578
